# MP_ABNORMAL_KIDNEY_COLLECTING_DUCT_MORPHOLOGY

Organism: Mus musculus
Source: MSigDB 2026.2.Mm, Mammalian Phenotype Ontology

any structural anomaly of the kidney ducts lined by simple cuboidal epithelium that collect urine from the distal convoluted tubules, merge and become larger as they descend from the renal cortex into the medulla, and respond to vasopressin and aldosterone to regulate water, electrolyte and acid-base balance; each cortical collecting duct joints with other ducts to make a medullary connecting duct, which eventually drains into a papillary duct, emptying urine into the renal pelvis for drainage into the ureter

Members (53):
Agt, Akap11, Akr1b1, Ank3, Aprt, Aqp2, Arhgdia, Car2, Cd63, Cep290, Cntrl, Col4a1, Dchs1, Dlg1, Dlg5, Dzip1l, Egfr, Fat4, Fgf7, Foxd1, Foxi1, Fryl, Gpc3, Grn, Hsd17b2,
Igf2bp1, Ilk, Invs, Itga3, Kl, Mks1, Mmp17, Mocos, Mocs2, Nek8, Nphp3, Pcca, Pkd1, Pkd2, Pkhd1, Prickle1, Ptgs2, Ret, Rhcg, Sctr, Slc4a4, Stag1, Tfcp2l1, Umod, Uox,
Vamp8, Wdpcp, Wnt9b

Exact source: MP:0004754
